CAMTA2 (Homo sapiens): relations recorded in MSigDB transcription factor motif sets

CAMTA2 has its expression controlled by ESR1; GTF3A; MAZ; NF1; SPZ1; TCF3; ZEB1.